Organism: Candida tropicalis MYA-3404
Source: Gene Ontology annotations
Aspect: cellular component
Evidence codes: IEA electronic annotation

Genes annotated directly: part of, IEA (4):
CTRG_00709, CTRG_01397, CTRG_05681, TAF4

GO term: transcription factor TFIID complex
A complex composed of TATA binding protein (TBP) and TBP associated factors (TAFs); the total mass is typically about 800 kDa. Most of the TAFs are conserved across species. In TATA-containing promoters for RNA polymerase II (Pol II), TFIID is believed to recognize at least two distinct elements, the TATA element and a downstream promoter element. TFIID is also involved in recognition of TATA-less Pol II promoters. Binding of TFIID to DNA is necessary but not sufficient for transcription initiation from most RNA polymerase II promoters.
Identifier: GO:0005669
Parent terms: is a RNA polymerase II transcription regulator complex; part of RNA polymerase II, holoenzyme
